microRNA set: AC127583.1
Species: Mus musculus
Database: miEAA, NPInter mature

microRNAs (3):
- mmu-miR-182-5p
- mmu-miR-361-5p
- mmu-miR-382-5p
